Term: systemic mastocytosis
Species: Homo sapiens
Database: DISEASES (Jensen lab), knowledge channel; confidence from 1 to 5
Description: A group of disorders caused by the abnormal proliferation of MAST CELLS in a variety of extracutaneous tissues including bone marrow, liver, spleen, lymph nodes, and gastrointestinal tract. Systemic mastocytosis is commonly seen in adults. These diseases are categorized on the basis of clinical features, pathologic findings, and prognosis.
Identifier: DOID:349
Synonyms: SMCD - systemic mast cell disease; systemic mast cell disease; Systemic Mast-Cell Diseases; systemic mastocytoses; systemic tissue mast cell disease
Parent terms: is a mastocytosis

Genes annotated directly: confidence 5, MedlinePlus (6):
- DNMT3A (DNA methyltransferase 3 alpha)
- SRSF2 (serine and arginine rich splicing factor 2)
- RUNX1 (RUNX family transcription factor 1)
- KIT (KIT proto-oncogene, receptor tyrosine kinase)
- TET2 (tet methylcytosine dioxygenase 2)
- ASXL1 (ASXL transcriptional regulator 1)
